Organism: Homo sapiens
Source: DISEASES (Jensen lab), knowledge channel; confidence from 1 to 5

Genes annotated directly (1):
- F2 (coagulation factor II, thrombin): confidence 5, MedlinePlus

Term: prothrombin deficiency
A thrombophilia that is characterized by bleeding symptoms due to low levels of circulating prothrombin, and has material basis in autosomal recessive inheritance of homozygous or compound heterozygous mutation in the gene encoding coagulation factor II, also known as prothrombin, on chromosome 11p11.
Identifier: DOID:2235
Synonyms: congenital factor II deficiency; factor II deficiencies; factor II deficiency; hypoprothrombinemia; hypoprothrombinemias
Parent terms: is a autosomal recessive disease; is a hemorrhagic disease; is a thrombophilia; is a Inherited Blood Coagulation Disease; is a Coagulation Protein Disorders
